# DNA ligase activity

Organism: Homo sapiens
Source: Gene Ontology annotations
Aspect: molecular function
Evidence codes: IDA direct assay; IEA electronic annotation; IMP mutant phenotype; TAS traceable author statement

Catalysis of the formation of a phosphodiester bond between the 3'-hydroxyl group at the end of one DNA chain and the 5'-phosphate group at the end of another. This reaction requires an energy source such as ATP or NAD+.

Genes annotated directly (3):
- LIG3 (DNA ligase 3): enables, IDA (part of double-strand break repair; part of base-excision repair) PMID:19589734; IDA (occurs in mitochondrion) PMID:24674627; IDA PMID:9809069; TAS; 1 more
- LIG1 (DNA ligase 1): enables, IMP PMID:15871698; IDA (part of base-excision repair) PMID:19589734; IDA PMID:9809069; TAS; 1 more
- LIG4 (DNA ligase 4): enables, IDA PMID:12517771; IDA PMID:17290226; IDA (part of double-strand break repair; part of base-excision repair) PMID:19589734; TAS; 1 more

Identifier: GO:0003909
Parent terms: is a ligase activity, forming phosphoric ester bonds; is a catalytic activity, acting on DNA
Child terms with annotated genes: DNA ligase (ATP) activity (3)
